Organism: Danio rerio
Source: FishEnrichr library Phenotype GeneRIF
Set type: genes linked to the term through PubMed papers that mention both

Genes (13):
cxcr4b cxcr7 foxa2 klf6a klf7a met nhsl1b plxna3 plxnb2a.1 plxnb2b rest scrib vangl2

Gene list: facial nerve development
